Organism: Danio rerio
Source: Gene Ontology annotations
Aspect: biological process
Evidence codes: IMP mutant phenotype

Genes annotated directly (2):
- kcnab2b (potassium voltage-gated channel subfamily A regulatory beta subunit 2b): acts upstream of or within, IMP PMID:24335214
- spout1 (SPOUT domain containing methyltransferase 1): acts upstream of or within, IMP PMID:40217412

Further genes annotated to more specific terms (14):
- arxa (aristaless related homeobox a)
- depdc5 (DEP domain containing 5, GATOR1 subcomplex subunit)
- gabrb3 (gamma-aminobutyric acid type A receptor subunit beta3)
- grin1b (glutamate ionotropic receptor NMDA type subunit 1b)
- pcdh19 (protocadherin 19)
- phf21ab (PHD finger protein 21Ab)
- pnpo (pyridoxamine 5'-phosphate oxidase)
- popdc1 (popeye domain cAMP effector 1)
- rab11a (RAB11a, member RAS oncogene family)
- rnf207b (ring finger protein 207b)
- scn1lab (sodium channel, voltage-gated, type I like, alpha b)
- strada (STE20 related adaptor alpha)
- tmem161b (transmembrane protein 161B)
- tsc2 (TSC complex subunit 2)

GO term: regulation of action potential
Any process that modulates the frequency, rate or extent of action potential creation, propagation or termination. This typically occurs via modulation of the activity or expression of voltage-gated ion channels.
Identifier: GO:0098900
Parent terms: is a regulation of membrane potential; is a regulation of biological process
Regulates: regulates action potential
Child terms with annotated genes: regulation of cardiac muscle cell action potential (2); regulation of membrane repolarization during action potential (1); regulation of neuronal action potential (10); regulation of action potential firing pattern (1)
